Organism: Homo sapiens
Source: DSigDB
Evidence: ChEMBL activity

Targets (3):
- CYP1A2 (cytochrome P450 family 1 subfamily A member 2): AC50 7943.28 nM
- CYP3A4 (cytochrome P450 family 3 subfamily A member 4): AC50 12589.2 nM; Potency 12589.3 nM
- TP53 (tumor protein p53): Potency 15848.9 nM

Compound: beta-Flupenthixol
